Organism: Homo sapiens
Source: Enrichr library Rummagene signatures
Set type: gene sets mined from supplementary tables of open-access papers
Resource: https://rummagene.com/

Labelled up (334):
PLPP3 MGAT4C EEF2K ITGB3 CREBBP HIC1 HDAC1 CSF2 LRP6 HDAC6 IRF2 SP3 HSP90AA4P FANCC PDLIM2 CTSV JAK1 IL21 AR LIMS1 IGF1R PDGFRA RACGAP1 ABHD5 CDH1
CCL2 CSHL1 LOXL2 SMC3 MNT FES SOX9 IFNL3 IFNB1 MOGS RFXAP FZD8 PRKRA FGFR2 CDX2 KDM5A DICER1 SATB1 HNF4A TGFBR1 ITGAL ADAM15 SMARCD3 MAP3K7 IL13
IL33 ENTPD5 IFNA21 TP53 IRF1 IRF8 SMAD3 RELA FOXA1 RLIM AKT3 SCUBE3 IFNA1 ALG10 RUNX3 ATF2 COL18A1 ZBTB32 PA2G4 RYK STAT2 TGFB1 PIK3R1 CD40 DNAJB6
IFNA5 FGF21 ACP3 SPP1 S100A14 SNAI1 SP1 NOX4 IFNA6 TNFRSF10B HLX THY1 IL3 TLR3 E2F1 TNFRSF10A CBL JUN IFNA8 CNOT7 EPAS1 MAPK9 NEUROG1 TCF4 ZBTB7B
IGF1 SNCG TGFB2 CCN5 FOXO1 USF2 COMP PSMD4 EHF ASB9 NFKB1 ERBB2 RAD21 CSNK2A3 CSH2 PBX1 ITGB4 MAD2L2 CMKLR1 EBI3 MAPK1 IFNA7 SREBF1 GPI CHI3L1
HGF NLRC5 CDK9 NRXN1 TBX5 NLRP12 ALG8 FAF1 WWTR1 TGM2 GATA4 ATG5 LGALS1 VIPAS39 PDX1 IDH1 STAT3 MTA3 AGTR1 ALB HSP90AA1 MIA SMURF2 SRRM1 CEBPA
BMP7 PRDM1 TREM1 ERN1 MITF IFNA16 TBXT PRKCA PRKCD EGF S100A4 RUNX1 IFNL1 TNF NR3C1 GAPDH HAND2 MDM2 IFNA13 PRR13 PPP2CA TNFRSF10D EGR1 IFNA14 KDM5B
BRMS1 SPI1 SPDEF CTSL IL10 TNFRSF10C CTNNB1 EWSR1 CSH1 TP73 ADRB2 IFNL2 SBDS IDH2 SIN3B KLF4 PAF1 OGA MCAM IFNA10 PTGS2 ELF3 NUPR1 ID1 IFNA17
PURA HTR7 ALG5 DMTF1 CLDN7 ITGAV IL6 AGT CD24 MAPK7 TNFSF11 KRAS SMARCA4 RFX5 TP63 SIN3A NEDD9 ACOT8 IL1RN GATA1 ALG10B ALG6 MAP2K1 HNF1A CYBB
DYRK1B IL27 SMAD4 DDOST GPBP1 USP13 FOXA2 IFNG PML APLN ATG7 YY1 TNFSF10 CCN2 IL4 TFF3 ELANE TSC22D3 TJP1 KDM1A KDM4B SMAD1 POU2F1 TAB1 FOXP1
ODC1 MEMO1 FOSL1 SOX11 MYB F10 PPARG CSF1 MMP2 HMGB1 IL15 ICAM1 SOCS1 ETS1 USF1 SMAD2 NCAM1 ELF4 CDC14A UBE3A BCL3 BCL6 PCM1 EIF2AK2 SF1
LGALS3 CSNK2A1 C3AR1 HIF1A ETV5 VDR CYP2E1 GSTT1 GH1 WWP1 FGF7 ZNF148 HAS2 TARBP2 WWC1 PLAA CDC42 GLI1 RFXANK GLIS3 BECN1 IFNA4 NR0B2 HNRNPA2B1 CAPNS1
GH2 DAB2IP CLCA2 DEF6 PTGER4 PRKAR1A PGR CDC7 CREB1 ESR1 IFNA2 STAT1 PPARA TWIST2 TAC4 SYVN1 GLIPR2 ADCYAP1 TLR4 ITGB2 CALR MYOC COL4A3 SRC FOXO3
PRPF4 ELF1 HTATIP2 PRMT6 IRF4 RETN FGF2 SLC2A1 IL1B

Set: PMC4536747-elife07125s004.xls-Upstream Regulators UP 2-Fold-2000-2015 QIAGEN All Rights Reserved
Study: PMC4536747
